# Polycystic Kidney - body part

Organism: Homo sapiens
Source: DisGeNET, curated associations
Class: Anatomical Abnormality

Associated genes (5):
- PKD1 (polycystin 1, transient receptor potential channel interacting): score 0.35; CTD; 3 papers
- PRKCSH (PRKCSH beta subunit of glucosidase II): score 0.30; CTD; 1 papers
- SEC63 (SEC63 protein translocation regulator): score 0.30; CTD; 1 papers
- MKS1 (MKS transition zone complex subunit 1): score 0.30; GENOMICS_ENGLAND; 1 papers
- GLIS3 (GLIS family zinc finger 3): score 0.30; GENOMICS_ENGLAND; 1 papers

UMLS: C1567435
